Cell type: Schwann cell, Cochlea
Species: Mus musculus
Database: CellMarker 2.0
Cell Ontology: CL:0002573
Papers: A cell-type-specific atlas of the inner ear transcriptional response to acoustic trauma. Cell reports 2021 (PMID 34592158)
Tissue: Cochlea
Condition: normal

Marker genes (3):
- Mbp (myelin basic protein): experiment (PMID 34592158)
- Mpz (myelin protein zero): experiment (PMID 34592158)
- Pmp22 (peripheral myelin protein 22): experiment (PMID 34592158)
